# helicase activity (GO:0004386)

Organism: Drosophila melanogaster
Source: FlyEnrichr library GO Molecular Function 2018
Set type: genes annotated to a Gene Ontology molecular function

Genes (43):
- abs (abstrakt)
- armi (armitage)
- ath (athos)
- bgcn (benign gonial cell neoplasm)
- Blm (Bloom syndrome helicase)
- Brr2 (Brr2 U5 snRNP complex subunit)
- CG10077 (uncharacterized protein)
- CG11403 (uncharacterized protein)
- CG14443 (uncharacterized protein)
- CG1582 (uncharacterized protein)
- CG3225 (uncharacterized protein)
- CG32344 (uncharacterized protein)
- CG32533 (uncharacterized protein)
- CG3335 (uncharacterized protein)
- CG5800 (uncharacterized protein)
- CG6418 (uncharacterized protein)
- CG7878 (uncharacterized protein)
- CG8915 (uncharacterized protein)
- Chd1 (Chromodomain-helicase-DNA-binding protein 1)
- Chd3 (Chd3)
- Dbp21E2 (DEAD box protein 21E2)
- Dcr-2 (Dicer-2)
- Ddx1 (Dead-box-1)
- Dhx15 (DEAH-box helicase 15)
- eIF4A (eukaryotic translation initiation factor 4A)
- hay (haywire)
- Iswi (Imitation SWI)
- kz (kurz)
- mahe (maheshvara)
- Mi-2 (Mi-2)
- mle (maleless)
- mus301 (mutagen-sensitive 301)
- obe (obelus)
- pit (pitchoune)
- PolQ (DNA polymerase theta)
- RecQ4 (RecQ4 helicase)
- RecQ5 (RecQ5 helicase)
- Rhau (RHAU helicase)
- spn-E (spindle E)
- Suv3 (Suv3 helicase)
- tst (twister)
- vas (vasa)
- Xpd (Xeroderma pigmentosum D)
